Organism: Rattus norvegicus
Source: Rat Genome Database disease ontology annotations
Further genes annotated only to more specific terms: 1012
Evidence codes: IEP expression pattern; ISO sequence orthology

Genes annotated directly (44):
- Adgrg1 (adhesion G protein-coupled receptor G1): ISO from ClinVar PMID:15044805
- Akt3 (AKT serine/threonine kinase 3): ISO from CTD PMID:22729223
- Aldh7a1 (aldehyde dehydrogenase 7 family, member A1): ISO from ClinVar PMID:16491085
- Amer1 (APC membrane recruitment protein 1): ISO from ClinVar PMID:19079258
- Crebbp (CREB binding lysine acetyltransferase): ISO from ClinVar PMID:28492532
- Depdc5 (DEP domain containing 5, GATOR1 subcomplex subunit): ISO from ClinVar PMID:25741868
- Dock7 (dedicator of cytokinesis 7): ISO from ClinVar PMID:25741868
- Dync1h1 (dynein cytoplasmic 1 heavy chain 1): ISO from ClinVar PMID:21076407; ISO from CTD PMID:23603762
- Ep300 (EP300 lysine acetyltransferase): ISO from ClinVar PMID:25741868
- Foxc1 (forkhead box C1): ISO PMID:20976766
- Foxp1 (forkhead box P1): ISO PMID:22759905
- Gjb2 (gap junction protein, beta 2): ISO from ClinVar PMID:12172394
- Hcn1 (hyperpolarization-activated cyclic nucleotide-gated potassium channel 1): IEP PMID:20618401
- Hras (HRas proto-oncogene, GTPase): ISO from CTD PMID:27935819
- Kat6a (lysine acetyltransferase 6A): ISO from ClinVar
- Kdm5b (lysine demethylase 5B): ISO from ClinVar PMID:25741868
- Kif2a (kinesin family member 2A): ISO from CTD PMID:23603762
- Kif5c (kinesin family member 5C): ISO from CTD PMID:23603762; ISO from ClinVar PMID:25741868
- Kifbp (kinesin family binding protein): ISO from CTD PMID:15883926
- Mecp2 (methyl CpG binding protein 2): ISO from ClinVar PMID:25741868
- Med12 (mediator complex subunit 12): ISO from ClinVar PMID:25741868
- Mtor (mechanistic target of rapamycin kinase): ISO from CTD PMID:22729223; ISO from ClinVar PMID:25741868
- Ndst1 (N-deacetylase and N-sulfotransferase 1): ISO from CTD PMID:16020517
- Nsd1 (nuclear receptor binding SET domain protein 1): ISO from ClinVar PMID:25741868
- Pdha1 (pyruvate dehydrogenase E1 subunit alpha 1): ISO from ClinVar PMID:21914562
- Pik3ca (phosphatidylinositol-4,5-bisphosphate 3-kinase, catalytic subunit alpha): ISO from CTD PMID:22729223
- Ptpn11 (protein tyrosine phosphatase, non-receptor type 11): ISO from ClinVar PMID:11992261
- Rac3 (Rac family small GTPase 3): ISO from ClinVar PMID:25741868
- Slc1a1 (solute carrier family 1 member 1): ISO from CTD PMID:11906504
- Slc6a1 (solute carrier family 6 member 1): ISO from ClinVar PMID:28492532
- Sptan1 (spectrin, alpha, non-erythrocytic 1): ISO from ClinVar PMID:25741868
- Tbcd (tubulin folding cofactor D): ISO from CTD PMID:27666370
- Tbr1 (T-box brain transcription factor 1): ISO from ClinVar PMID:25741868
- Tp53 (tumor protein p53): ISO from ClinVar PMID:11429705
- Trio (trio Rho guanine nucleotide exchange factor): ISO from ClinVar
- Tsc1 (TSC complex subunit 1): ISO from ClinVar PMID:10227394
- Tsc2 (TSC complex subunit 2): ISO from ClinVar PMID:22903760
- Tuba1a (tubulin, alpha 1A): ISO from ClinVar PMID:18414213
- Tubb2b (tubulin, beta 2B class IIb): ISO from CTD PMID:19465910; ISO from ClinVar PMID:25741868
- Tubb3 (tubulin, beta 3 class III): ISO from ClinVar PMID:18414213
- Tubb5 (tubulin, beta 5 class I): ISO from ClinVar PMID:25741868
- Tubg1 (tubulin, gamma 1): ISO from CTD PMID:23603762
- Wdr62 (WD repeat domain 62): ISO from CTD PMID:23341463
- Zfp469 (zinc finger protein 469): ISO from ClinVar PMID:25741868

Disease: complex cortical dysplasia with other brain malformations
A brain disease characterized by aberrant neuronal migration and disturbed axonal guidance resulting in variable brain malformations.
Identifier: DOID:0090131
Synonyms: CDCBM; cerebral cortical dysplasia; cerebral cortical dysplasias; Cortical Development Malformation; Cortical Dysplasia; Cortical Dysplasias
Parent terms: is a Nervous System Malformations; is a brain disease
Child terms with annotated genes: complex cortical dysplasia with other brain malformations 9 (1); complex cortical dysplasia with other brain malformations 12 (1); complex cortical dysplasia with other brain malformations 11 (1); complex cortical dysplasia with other brain malformations 10 (1); complex cortical dysplasia with other brain malformations 13 (3); complex cortical dysplasia with other brain malformations 14A (2); complex cortical dysplasia with other brain malformations 14B (7); complex cortical dysplasia with other brain malformations 15 (1); complex cortical dysplasia with other brain malformations 7 (1); complex cortical dysplasia with other brain malformations 2 (1); complex cortical dysplasia with other brain malformations 3 (1); complex cortical dysplasia with other brain malformations 5 (1); complex cortical dysplasia with other brain malformations 6 (1); complex cortical dysplasia with other brain malformations 1 (3); complex cortical dysplasia with other brain malformations 4 (1); CK syndrome (1); Malformations of Cortical Development, Group III (69); Megalencephaly-Polymicrogyria-Polydactyly-Hydrocephalus Syndrome (5); Occipital Cortical Malformations (1); Malformations of Cortical Development, Group II (97); Abnormal Cortical Gyration (11); Malformations of Cortical Development, Group I (974); Schizencephaly (11); Polymicrogyria with Optic Nerve Hypoplasia (1)
